# PMC8561673-NIHMS1742950-supplement-Table S2.xlsx-Table S2B PAX8 IP-ID PAX8

Organism: Homo sapiens
Source: Enrichr library Rummagene transcription factors
Set type: gene sets mined from supplementary tables of open-access papers
Resource: https://rummagene.com/

Genes (79):
- ACTL6A (actin like 6A)
- ARID3A (AT-rich interaction domain 3A)
- ATAD2 (ATPase family AAA domain containing 2)
- ATRX (ATRX chromatin remodeler)
- BAZ1A (bromodomain adjacent to zinc finger domain 1A)
- BAZ1B (bromodomain adjacent to zinc finger domain 1B)
- BAZ2A (bromodomain adjacent to zinc finger domain 2A)
- BCLAF1 (BCL2 associated transcription factor 1)
- BPTF (bromodomain PHD finger transcription factor)
- BRD1 (bromodomain containing 1)
- CARM1 (coactivator associated arginine methyltransferase 1)
- CBX3 (chromobox 3)
- CHD4 (chromodomain helicase DNA binding protein 4)
- CTBP1 (C-terminal binding protein 1)
- CTCF (CCCTC-binding factor)
- DDX54 (DEAD-box helicase 54)
- DNMT1 (DNA methyltransferase 1)
- EED (embryonic ectoderm development)
- EHMT2 (euchromatic histone lysine methyltransferase 2)
- EP400 (E1A binding protein p400)
- EWSR1 (EWS RNA binding protein 1)
- EZH2 (enhancer of zeste 2 polycomb repressive complex 2 subunit)
- FLII (FLII actin remodeling protein)
- FRYL (FRY like transcription coactivator)
- FUBP3 (far upstream element binding protein 3)
- GATAD2A (GATA zinc finger domain containing 2A)
- GATAD2B (GATA zinc finger domain containing 2B)
- HAT1 (histone acetyltransferase 1)
- HCFC1 (host cell factor C1)
- HDAC1 (histone deacetylase 1)
- HDAC6 (histone deacetylase 6)
- HP1BP3 (heterochromatin protein 1 binding protein 3)
- JMJD1C (jumonji domain containing 1C)
- KAT7 (lysine acetyltransferase 7)
- KDM1A (lysine demethylase 1A)
- KDM2A (lysine demethylase 2A)
- KDM3B (lysine demethylase 3B)
- KDM4A (lysine demethylase 4A)
- KDM4B (lysine demethylase 4B)
- LBR (lamin B receptor)
- LRRFIP1 (LRR binding FLII interacting protein 1)
- MEF2C (myocyte enhancer factor 2C)
- MTA2 (metastasis associated 1 family member 2)
- NCOR1 (nuclear receptor corepressor 1)
- NSD1 (nuclear receptor binding SET domain protein 1)
- PAX8 (paired box 8)
- PBRM1 (polybromo 1)
- PHB1 (prohibitin 1)
- PHB2 (prohibitin 2)
- PHF8 (PHD finger protein 8)
- PRMT1 (protein arginine methyltransferase 1)
- PRMT5 (protein arginine methyltransferase 5)
- RBBP4 (RB binding protein 4, chromatin remodeling factor)
- RBBP7 (RB binding protein 7, chromatin remodeling factor)
- RCOR1 (REST corepressor 1)
- RUVBL1 (RuvB like AAA ATPase 1)
- RUVBL2 (RuvB like AAA ATPase 2)
- SAFB2 (scaffold attachment factor B2)
- SAP30BP (SAP30 binding protein)
- SETD2 (SET domain containing 2, histone lysine methyltransferase)
- SETDB1 (SET domain bifurcated histone lysine methyltransferase 1)
- SIN3A (SIN3 transcription regulator family member A)
- SIRT2 (sirtuin 2)
- SLTM (SAFB like transcription modulator)
- SMARCA4 (SWI/SNF related BAF chromatin remodeling complex subunit ATPase 4)
- SMARCA5 (SNF2 related chromatin remodeling ATPase 5)
- SMARCAD1 (SNF2 related chromatin remodeling ATPase with DExD box 1)
- SMARCC1 (SWI/SNF related BAF chromatin remodeling complex subunit C1)
- SMARCC2 (SWI/SNF related BAF chromatin remodeling complex subunit C2)
- SMARCD2 (SWI/SNF related BAF chromatin remodeling complex subunit D2)
- SMARCE1 (SWI/SNF related BAF chromatin remodeling complex subunit E1)
- SND1 (staphylococcal nuclease and tudor domain containing 1)
- SPEN (spen family transcriptional repressor)
- SUZ12 (SUZ12 polycomb repressive complex 2 subunit)
- TBL1XR1 (TBL1X/Y related 1)
- TRRAP (transformation/transcription domain associated protein)
- WDR36 (WD repeat domain 36)
- ZNF318 (zinc finger protein 318)
- ZNF622 (zinc finger protein 622)

Study: PMC8561673
